retinitis pigmentosa 38
Homo sapiens, GenCC gene-disease validity submissions

Identifier: MONDO:0013469

Genes (1):
- MERTK (MER proto-oncogene, tyrosine kinase): strong (autosomal recessive, Labcorp Genetics (formerly Invitae)) PMID:613862 PMID:11592982; definitive (autosomal recessive, G2P); strong (autosomal recessive, PanelApp Australia) PMID:11062461 PMID:17301963
